anandamide 8,9 epoxidase activity
Sus scrofa, Gene Ontology annotations

Catalysis of the reaction: N-(5Z,8Z,11Z,14Z-eicosatetraenoyl)-ethanolamine + O2 + reduced [NADPH--hemoprotein reductase] = H+ + H2O + N-(8,9-epoxy-5Z,11Z,14Z-eicosatrienoyl)-ethanolamine + oxidized [NADPH--hemoprotein reductase].

Identifier: GO:0062187
Parent terms: is a anandamide epoxidase activity
Aspect: molecular function
Evidence codes: IEA electronic annotation

Genes annotated directly (1):
- CYP2D6 (cytochrome P450 family 2 subfamily D member 6): enables, IEA
